PD183054
Homo sapiens, Probes & Drugs

Targets (5):
- SLC6A3 (solute carrier family 6 member 3): cellular pActivity 5.06
- HTR3A (5-hydroxytryptamine receptor 3A): cellular pActivity 6.39
- SLC6A2 (solute carrier family 6 member 2): cellular pActivity 5.36
- KCNH2 (potassium voltage-gated channel subfamily H member 2): cellular pActivity 5.46
- SLC6A4 (solute carrier family 6 member 4): cellular pActivity 8.52
